organism hypertonic lethality increased
Caenorhabditis elegans, WormBase phenotype annotations

Animals exhibit increased lethality as a result of exposure to environments with a higher solute concentration than their own internal environment, compared to control.

Identifier: WBPhenotype:0001751
Parent terms: is a stress induced lethality increased; is a organism osmotic stress response variant

Genes whose perturbation gives this phenotype (52):
- acs-1 (Medium-chain acyl-CoA ligase ACSF2, mitochondrial): (RNAi) WBPaper00032236
- bli-5 (Kunitz-type protein bli-5): (RNAi) WBPaper00032236
- bus-24 (Post-GPI attachment to proteins factor 2-like): (RNAi) WBPaper00032236
- cdc-48.2 (Transitional endoplasmic reticulum ATPase homolog 2): (RNAi) WBPaper00032236
- col-88 (Nematode cuticle collagen N-terminal domain-containing protein): (RNAi) WBPaper00032236
- ctsa-1.2 (Serine carboxypeptidase ctsa-1.2): (RNAi) WBPaper00032236
- cua-1 (P-type Cu(+) transporter): (RNAi) WBPaper00032236
- edg-1 (Protein edg-1): (RNAi) WBPaper00032236
- ept-1 (EthanolaminePhosphoTransferase 1 homolog): (RNAi) WBPaper00032236
- F52C6.3 (Ubiquitin-like domain-containing protein): (RNAi) WBPaper00032236
- F59C12.3 (Angiomotin_C domain-containing protein): (RNAi) WBPaper00032236
- F59C12.t2 (tRNA-Asp): (RNAi) WBPaper00032236
- fbn-1 (EGF-like domain-containing protein): (RNAi) WBPaper00032236
- gei-4 (BZIP domain-containing protein): (RNAi) WBPaper00032236
- gfi-2 (ANK_REP_REGION domain-containing protein): (RNAi) WBPaper00032236
- glf-1 (Amine oxidase domain-containing protein): (RNAi) WBPaper00032236
- gsk-3 (Glycogen synthase kinase-3): (RNAi) WBPaper00032236
- hgrs-1 (Hepatocyte growth factor-regulated tyrosine kinase substrate): (RNAi) WBPaper00032236
- his-30 (Histone H2A): (RNAi) WBPaper00032236
- his-33 (Histone H2A): (RNAi) WBPaper00032236
- his-47 (Histone H2A): (RNAi) WBPaper00032236
- his-57 (Histone H2A): (RNAi) WBPaper00032236
- his-61 (Histone H2A): (RNAi) WBPaper00032236
- his-65 (Histone H2A): (RNAi) WBPaper00032236
- irld-55 (Receptor L-domain domain-containing protein): (RNAi) WBPaper00032236
- mdt-6 (Mediator of RNA polymerase II transcription subunit 6): (RNAi) WBPaper00032236
- nhr-67 (Nuclear hormone receptor family member nhr-67): (RNAi) WBPaper00032236
- pals-17 (Protein containing ALS2cr12 (ALS2CR12) signature): (RNAi) WBPaper00032236
- pas-6 (Proteasome subunit alpha type-1): (RNAi) WBPaper00032236
- pas-7 (Proteasome subunit alpha type-3): (RNAi) WBPaper00032236
- pbs-3 (Proteasome subunit beta type-3): (RNAi) WBPaper00032236
- pbs-7 (Proteasome subunit beta): (RNAi) WBPaper00032236
- R12E2.17 (ncRNA): (RNAi) WBPaper00032236
- rpn-3 (26S proteasome non-ATPase regulatory subunit 3): (RNAi) WBPaper00032236
- rpn-7 (26S proteasome non-ATPase regulatory subunit 6): (RNAi) WBPaper00032236
- rpn-8 (26S proteasome non-ATPase regulatory subunit 7): (RNAi) WBPaper00032236
- snrp-200 (U5 small nuclear ribonucleoprotein 200 kDa helicase): (RNAi) WBPaper00032236
- spe-5 (V-type proton ATPase subunit B 2): (RNAi) WBPaper00032236
- srbc-21 (Serpentine Receptor, class BC (Class B-like)): (RNAi) WBPaper00032236
- srbc-23 (Serpentine Receptor, class BC (Class B-like)): (RNAi) WBPaper00032236
- str-176 (MFS domain-containing protein;Major facilitator superfamily (MFS) profile domain-containing protein): (RNAi) WBPaper00032236
- tdp-1 (Tar DNA-binding protein homolog 1): (allele) WBPaper00041295
- ulp-2 (Ubiquitin-like protease 2;Ubiquitin-like protease family profile domain-containing protein): (RNAi) WBPaper00032236
- unc-32 (V-type proton ATPase 116 kDa subunit a 1): (RNAi) WBPaper00032236
- vha-13 (V-type proton ATPase catalytic subunit A): (RNAi) WBPaper00032236
- vha-15 (putative V-type proton ATPase subunit H 2): (RNAi) WBPaper00032236
- vha-3 (V-type proton ATPase 16 kDa proteolipid subunit 2/3): (RNAi) WBPaper00032236
- vha-4 (V-type proton ATPase 21 kDa proteolipid subunit c''): (RNAi) WBPaper00032236
- vha-8 (V-type proton ATPase subunit E): (RNAi) WBPaper00032236
- vps-4 (vesicle-fusing ATPase): (RNAi) WBPaper00032236
- Y57E12AL.6 (uncharacterized protein): (RNAi) WBPaper00032236
- Y61A9LA.1 (Major facilitator superfamily (MFS) profile domain-containing protein): (RNAi) WBPaper00032236
